Organism: Candida tropicalis MYA-3404
Source: Gene Ontology annotations
Aspect: biological process
Evidence codes: IEA electronic annotation

Genes annotated directly: acts upstream of or within, IEA (26):
CCC2, CNH1, CRP1, CTRG_00430, CTRG_00456, CTRG_00631, CTRG_01398, CTRG_01409, CTRG_01413, CTRG_01910, CTRG_02211, CTRG_03413, CTRG_03775, CTRG_04499, CTRG_04696, CTRG_04987, CTRG_04991, CTRG_05269, CTRG_05626, ENA2, NHX1, PMA1, PMC1, PMR1, TRK1,
VCX1

Further genes annotated to more specific terms (45):
- PRA1 (Pra1p)
- TOK1 (Tok1p)
- SCO1 (Cu-binding protein)
- RCH1 (Rch1p)
- ZRT1 (Zrt1p)
- CTRG_01411 (Zn(2+) transporter)
- ECM7 (Ecm7p)
- MNR2 (putative Mg(2+) transporter)
- CTRG_01953 (uncharacterized protein)
- MNN2 (Mnn2p)
- ALR1 (Mg(2+) transporter)
- HAK1 (Hak1p)
- FTR2 (Ftr2p)
- VPS34 (phosphatidylinositol 3-kinase)
- LSP1 (lipid-binding protein)
- FRP2 (Frp2p)
- ARR3 (Arr3p)
- CTRG_01741 (NRAMP family metal ion transporter)
- FLC1 (putative flavin adenine dinucleotide transporter)
- CTR2 (low-affinity Cu transporter)
- FTR1 (high-affinity iron permease)
- MID1 (Mid1p)
- CTRG_03659 (divalent metal ion transporter)
- HAP5 (Hap5p)
- CTRG_02912 (uncharacterized protein)
- CTRG_06184 (Mn(2+) transporter)
- CTRG_01848 (uncharacterized protein)
- CCS1 (copper chaperone)
- ZCF20 (Zcf20p)
- CTR1 (high-affinity Cu transporter)
- CTRG_01849 (uncharacterized protein)
- ATX1 (copper metallochaperone)
- SIT1 (siderophore transporter)
- PHO87 (SPX domain-containing inorganic phosphate transporter)
- FIG1 (Fig1p)
- WAL1 (actin-binding protein)
- CTRG_03757 (copper transporter family protein)
- PHO91 (Pho91p)
- CTRG_03909 (uncharacterized protein)
- CTRG_02046 (uncharacterized protein)
- FRP1 (Frp1p)
- CCH1 (Cch1p)
- MRS2 (Mrs2p)
- ZRT2 (low-affinity Zn(2+) transporter)
- COX17 (copper metallochaperone)

GO term: monoatomic cation transport
The directed movement of a monoatomic cation, into, out of or within a cell, or between cells, by means of some agent such as a transporter or pore. Monatomic cations (also called simple cations) are positively charged ions consisting of exactly one atom.
Identifier: GO:0006812
Parent terms: is a monoatomic ion transport
Child terms with annotated genes: metal ion transport (52); monoatomic cation transmembrane transport (18)
